# regulation of cytokinesis

Organism: Candida albicans SC5314
Source: Gene Ontology annotations
Aspect: biological process
Evidence codes: IBA biological aspect of ancestor

Any process that modulates the frequency, rate or extent of the division of the cytoplasm of a cell and its separation into two daughter cells.

Genes annotated directly (1):
- IPL1 (aurora kinase): involved in, IBA

Further genes annotated to more specific terms (17):
- BUB2 (Bub2p)
- CAALFM_C204740CA (uncharacterized protein)
- CAALFM_C307110WA (uncharacterized protein)
- CDC14 (phosphoprotein phosphatase)
- CDC15 (serine/threonine protein kinase)
- CDC24 (Rho family guanine nucleotide exchange factor)
- CDC28 (cyclin-dependent serine/threonine-protein kinase)
- CDC5 (polo kinase)
- CMP1 (calcineurin catalytic subunit A)
- CST20 (mitogen-activated protein kinase kinase kinase kinase)
- DBF2 (serine/threonine-protein kinase)
- MKC1 (mitogen-activated serine/threonine-protein kinase)
- MOB1 (Mob1p)
- RGD1 (Rgd1p)
- RHO1 (Rho family GTPase)
- RIM15 (protein kinase)
- TEM1 (Ras family GTPase)

Identifier: GO:0032465
Synonyms: regulation of cell cycle cytokinesis
Parent terms: is a regulation of cell cycle process; is a regulation of cell division
Regulates: regulates cytokinesis
Child terms with annotated genes: negative regulation of cytokinesis (4); positive regulation of cytokinesis (10); regulation of mitotic cytokinesis (17)
